Organism: Rattus norvegicus
Source: Institute of Bioinformatics, Enrichment Map gene sets
Note: members projected from human orthologs

Genes (19):
Atf3 Cdk2 Elk1 Elk3 Elk4 Hes1 Id1 Id2 Id3 Id4 Myf5 Myod1 Psmd4 Rb1 Rbl1 Rbl2 Smad3 Tcf3 Tcf7l2

Pathway: ID
